# Strip1

Organism: Mus musculus
Source: miEAA, miRTarBase mature

microRNAs (7):
mmu-miR-30a-5p, mmu-miR-30b-5p, mmu-miR-30c-5p, mmu-miR-30d-5p, mmu-miR-30e-5p, mmu-miR-384-5p, mmu-miR-466f-3p
